LINC00311 (Homo sapiens): relations recorded in MSigDB transcription factor motif sets

LINC00311 has its expression controlled by LEF1; LHX3; MSX1; SRF; VSX1.